Organism: Homo sapiens
Source: miEAA, NPInter mature

microRNAs (89):
hsa-miR-26b-3p hsa-miR-3160-3p hsa-miR-29b-2-5p hsa-miR-363-3p hsa-miR-298 hsa-miR-621 hsa-miR-380-3p hsa-miR-32-3p hsa-miR-19b-1-5p hsa-miR-513a-3p hsa-miR-1287-5p hsa-miR-589-3p hsa-miR-19a-3p hsa-miR-92b-3p hsa-miR-423-3p hsa-miR-1205 hsa-miR-301b-3p hsa-miR-551b-3p hsa-miR-649 hsa-miR-378a-3p hsa-miR-3135a hsa-miR-675-3p hsa-miR-362-3p hsa-miR-105-3p hsa-miR-671-3p
hsa-miR-651-5p hsa-miR-214-5p hsa-miR-29a-3p hsa-miR-567 hsa-miR-301a-3p hsa-miR-3144-3p hsa-miR-3185 hsa-miR-583 hsa-miR-4458 hsa-miR-518a-3p hsa-miR-194-5p hsa-miR-452-3p hsa-miR-1226-3p hsa-miR-29c-3p hsa-miR-4257 hsa-miR-574-3p hsa-miR-18a-3p hsa-miR-130a-3p hsa-miR-378b hsa-miR-422a hsa-miR-4500 hsa-miR-367-3p hsa-miR-637 hsa-miR-2110 hsa-miR-544a
hsa-miR-507 hsa-miR-4264 hsa-miR-1228-3p hsa-miR-337-3p hsa-miR-617 hsa-miR-4308 hsa-miR-3139 hsa-miR-532-3p hsa-miR-98-5p hsa-miR-92a-1-5p hsa-miR-3148 hsa-miR-138-2-3p hsa-miR-4275 hsa-miR-335-3p hsa-miR-137-3p hsa-miR-3126-3p hsa-miR-657 hsa-miR-1278 hsa-miR-454-3p hsa-miR-557 hsa-miR-518c-3p hsa-miR-198 hsa-miR-181d-5p hsa-miR-28-3p hsa-miR-1305
hsa-miR-450b-3p hsa-miR-378c hsa-miR-25-3p hsa-miR-148a-3p hsa-miR-511-5p hsa-miR-329-3p hsa-miR-3190-5p hsa-miR-491-3p hsa-miR-708-3p hsa-miR-181a-3p hsa-miR-1269a hsa-miR-181b-5p hsa-miR-527 hsa-miR-593-3p

microRNA set: DKK3
